# dihydropyrimidinase activity

Organism: Bos taurus
Source: Gene Ontology annotations
Aspect: molecular function
Evidence codes: IBA biological aspect of ancestor

Catalysis of the reaction: 5,6-dihydrouracil + H2O = 3-ureidopropionate.

Shown not to apply (1):
- DPYSL2 (dihydropyrimidinase like 2): enables, IBA

Identifier: GO:0004157
Parent terms: is a hydrolase activity, acting on carbon-nitrogen (but not peptide) bonds, in cyclic amides
